Organism: Homo sapiens
Source: DSigDB
Evidence: PubChem bioassay activity

Targets (4):
- EHMT2 (euchromatic histone lysine methyltransferase 2): Potency 25.1189 uM
- HTR1B (5-hydroxytryptamine receptor 1B)
- CYP1A2 (cytochrome P450 family 1 subfamily A member 2)
- CYP2D6 (cytochrome P450 family 2 subfamily D member 6 (gene/pseudogene)): Potency 5.0119 uM

Compound: GR55562
